Phenotype: Elevated urine suberic acid level
Species: Homo sapiens
Database: Human Phenotype Ontology gene annotations
Description: The concentration of suberic acid in the urine, normalized for urine concentration, is above the upper limit of normal.
Identifier: HP:0033213
Synonyms: Elevated urine octanedioic acid level
Parent terms: is a Elevated urinary dicarboxylic acid level

Genes with this phenotype in their diseases (5):
- CA5A (carbonic anhydrase 5A): hyperammonemic encephalopathy due to carbonic anhydrase VA deficiency (OMIM:615751, 3/4)
- ETFA (electron transfer flavoprotein subunit alpha): multiple acyl-CoA dehydrogenase deficiency (OMIM:231680, 3/4)
- ETFB (electron transfer flavoprotein subunit beta): multiple acyl-CoA dehydrogenase deficiency (OMIM:231680, 3/4)
- ETFDH (electron transfer flavoprotein dehydrogenase): multiple acyl-CoA dehydrogenase deficiency (OMIM:231680, 3/4)
- MLYCD (malonyl-CoA decarboxylase): malonic aciduria (OMIM:248360)
